# PF-04691502

Organism: Homo sapiens
Source: Probes & Drugs

Targets (16):
- PIK3CB (phosphatidylinositol-4,5-bisphosphate 3-kinase catalytic subunit beta): inhibitor; biochemical pActivity 7.99; cellular pActivity 8.68
- PIK3C2B (phosphatidylinositol-4-phosphate 3-kinase catalytic subunit type 2 beta): inhibitor; biochemical pActivity 7.46
- PIK3C2G (phosphatidylinositol-4-phosphate 3-kinase catalytic subunit type 2 gamma): inhibitor
- AKT1 (AKT serine/threonine kinase 1): cellular pActivity 7.89
- PI4KB (phosphatidylinositol 4-kinase beta): inhibitor; biochemical pActivity 6.15
- ERBB3 (erb-b2 receptor tyrosine kinase 3): inhibitor; biochemical pActivity 6.34
- PIK3C2A (phosphatidylinositol-4-phosphate 3-kinase catalytic subunit type 2 alpha): inhibitor; biochemical pActivity 6.0
- PI4KA (phosphatidylinositol 4-kinase alpha): inhibitor; biochemical pActivity 7.21
- PIK3CA (phosphatidylinositol-4,5-bisphosphate 3-kinase catalytic subunit alpha): inhibitor; biochemical pActivity 9.24; cellular pActivity 8.99
- PRKDC (protein kinase, DNA-activated, catalytic subunit): inhibitor; biochemical pActivity 6.09
- PIK3CG (phosphatidylinositol-4,5-bisphosphate 3-kinase catalytic subunit gamma): inhibitor, modulator; biochemical pActivity 8.56; cellular pActivity 8.72
- COQ8A (coenzyme Q8A): inhibitor; biochemical pActivity 5.84
- DHCR24 (24-dehydrocholesterol reductase): inhibitor; biochemical pActivity 5.76
- PIK3CD (phosphatidylinositol-4,5-bisphosphate 3-kinase catalytic subunit delta): inhibitor; biochemical pActivity 9.17; cellular pActivity 8.8
- MTOR (mechanistic target of rapamycin kinase): inhibitor, modulator; biochemical pActivity 7.8; drug target
- CSNK2A2 (casein kinase 2 alpha 2): biochemical pActivity 5.81
